glucose 1-dehydrogenase (NADP+) activity
Macaca mulatta, Gene Ontology annotations

Catalysis of the reaction: D-glucose + NADP+ = D-glucono-1,5-lactone + NADPH.

Identifier: GO:0047935
Parent terms: is a glucose 1-dehydrogenase [NAD(P)+] activity
Aspect: molecular function
Evidence codes: IEA electronic annotation

Genes annotated directly (1):
- DHDH (dihydrodiol dehydrogenase): enables, IEA
